Organism: Bos taurus
Source: Gene Ontology annotations
Aspect: biological process
Evidence codes: IEA electronic annotation

Genes annotated directly (1):
- LRIT3 (leucine rich repeat, Ig-like and transmembrane domains 3): involved in, IEA

Further genes annotated to more specific terms (15):
PRKD2, SULF2, DSTYK, CREB3L1, SPRED1, SPRED3, SPRY4, GPC1, SULF1, SPRY1, SHISA2, SPRY2, APLN, SMOC2, THBS1

GO term: regulation of fibroblast growth factor receptor signaling pathway
Any process that modulates the frequency, rate or extent of fibroblast growth factor receptor signaling pathway activity.
Identifier: GO:0040036
Synonyms: regulation of FGF receptor signaling pathway; regulation of FGF receptor signalling pathway; regulation of FGFR signaling pathway
Parent terms: is a regulation of signal transduction; is a regulation of cellular response to growth factor stimulus
Regulates: regulates fibroblast growth factor receptor signaling pathway
Child terms with annotated genes: negative regulation of fibroblast growth factor receptor signaling pathway (12); positive regulation of fibroblast growth factor receptor signaling pathway (3)
